regulation of DNA-templated DNA replication initiation
Schizosaccharomyces pombe, Gene Ontology annotations

Any process that modulates the frequency, rate or extent of initiation of DNA-dependent DNA replication; the process in which DNA becomes competent to replicate. In eukaryotes, replication competence is established in early G1 and lost during the ensuing S phase.

Identifier: GO:0030174
Synonyms: DNA replication licencing; DNA replication licensing; regulation of DNA-dependent DNA replication initiation
Parent terms: is a regulation of DNA-templated DNA replication
Regulates: regulates DNA replication initiation
Child terms with annotated genes: negative regulation of DNA-templated DNA replication initiation (3); positive regulation of DNA-templated DNA replication initiation (6); regulation of mitotic DNA replication initiation (5); regulation of initiation of premeiotic DNA replication (4)
Aspect: biological process
Evidence codes: IBA biological aspect of ancestor; IEA electronic annotation

Genes annotated directly (1):
- cdt1 (DNA replication licensing factor Cdt1): involved in, IEA; IBA

Further genes annotated to more specific terms (8):
rad3 cdc2 dfp1 mek1 tel1 pop2 rum1 hsk1
